intracellular sterol transport (GO:0032366)
Drosophila melanogaster, FlyEnrichr library GO Biological Process GeneRIF

Set type: genes linked to the term through PubMed papers that mention both

Genes (11):
- N (Notch)
- lqf (liquid facets)
- Marf (Mitochondrial assembly regulatory factor)
- Delta (delta)
- woc (without children)
- Ser (Serrate)
- Start1 (Start1)
- hh (hedgehog)
- ninaD (neither inactivation nor afterpotential D)
- Npc1a (Niemann-Pick type C-1a)
- trpl (transient receptor potential-like)
